Organism: Candida tropicalis MYA-3404
Source: Gene Ontology annotations
Aspect: biological process
Evidence codes: IEA electronic annotation

Genes annotated directly (1):
- UPC2 (Upc2p): acts upstream of or within, IEA

Further genes annotated to more specific terms (19):
- ERG7 (lanosterol synthase)
- ERG3
- ERG251 (Erg251p)
- FLO8 (Flo8p)
- ERG26 (sterol-4-alpha-carboxylate 3-dehydrogenase (decarboxylating))
- ERG24 (delta(14)-sterol reductase)
- ERG27 (3-keto-steroid reductase)
- ERG9 (bifunctional farnesyl-diphosphate farnesyltransferase/squalene synthase)
- CYB5 (Cyb5p)
- CTRG_05951 (uncharacterized protein)
- ADR1 (DNA-binding transcription factor)
- ERG1 (squalene monooxygenase)
- MVD (diphosphomevalonate decarboxylase)
- ERG2
- CTRG_03653 (ERG2 family protein)
- ERG11
- ERG6
- CTRG_01741 (NRAMP family metal ion transporter)
- SLP2 (Slp2p)

GO term: sterol metabolic process
The chemical reactions and pathways involving sterols, steroids with one or more hydroxyl groups and a hydrocarbon side-chain in the molecule.
Identifier: GO:0016125
Synonyms: sterol metabolism
Parent terms: is a steroid metabolic process
Child terms with annotated genes: ergosterol metabolic process (18); sterol biosynthetic process (17); zymosterol metabolic process (1)
